Organism: Rattus norvegicus
Source: Gene Ontology annotations
Aspect: biological process
Evidence codes: IDA direct assay; ISO sequence orthology

Genes annotated directly (2):
- Slc38a1 (solute carrier family 38, member 1): involved in, IDA PMID:11692272; IDA PMID:11756489
- Slc38a2 (solute carrier family 38, member 2): involved in, IDA PMID:11756489

Shown not to apply (1):
- Sh3bp4 (SH3-domain binding protein 4): involved in, ISO

GO term: amino acid import
The directed movement of amino acids into a cell or organelle.
Identifier: GO:0043090
Synonyms: amino acid uptake
Parent terms: is a amino acid transport
